Carpenter syndrome 2
Rattus norvegicus, Rat Genome Database disease ontology annotations

A Carpenter syndrome characterized by multisuture craniosynostosis and polysyndactyly of the hands and feet, in association with abnormal left-right patterning and other features, most commonly obesity, umbilical hernia, cryptorchidism, and congenital heart disease that has material basis in homozygous or compound heterozygous mutation in the MEGF8 gene on chromosome 19q13.

Identifier: DOID:0061099
Synonyms: CRPT2; MEGF8-RELATED CARPENTER SYNDROME
Parent terms: is a autosomal recessive disease; is a Carpenter syndrome
Evidence codes: ISO sequence orthology

Genes annotated directly (1):
- Megf8 (multiple EGF-like-domains 8): ISO from OMIM; ISO from ClinVar PMID:25741868
